Organism: Danio rerio
Source: Gene Ontology annotations
Aspect: biological process
Evidence codes: ISS sequence or structural similarity

Genes annotated directly (1):
- phf14 (PHD finger protein 14): involved in, ISS

GO term: negative regulation of mesenchymal cell proliferation
Any process that decreases the frequency, rate or extent of mesenchymal cell proliferation. A mesenchymal cell is a cell that normally gives rise to other cells that are organized as three-dimensional masses, rather than sheets.
Identifier: GO:0072201
Parent terms: is a negative regulation of cell population proliferation; is a regulation of mesenchymal cell proliferation
Regulates: negatively regulates mesenchymal cell proliferation
Child terms with annotated genes: negative regulation of mesenchymal cell proliferation involved in lung development (1)
